Organism: Homo sapiens
Source: Harmonizome dataset HMDB Metabolites of Enzymes
Set type: metabolite
Association: protein-metabolite associations by manual literature curation
Measurement: association by literature curation

Genes (48):
B3GALT5, B3GAT1, B3GNT5, CD1A, CD1B, CD1C, CD1D, CD1E, CPTP, ENPP7, GBA2, GBGT1, GLTP, GLTPD2, GM2A, GPAA1, LBP, NPC2, PIGA, PIGB, PIGC, PIGF, PIGG, PIGH, PIGK,
PIGL, PIGM, PIGN, PIGO, PIGP, PIGQ, PIGS, PIGT, PIGU, PIGV, PIGW, PIGX, PIGY, PIGZ, PLCD3, PLEKHA8, PLEKHA8P1, PSAP, SAMD8, SMPD1, SMPD2, SMPD3, SMPD4

Gene set: SM(d18:0/18:0)
Link: http://www.hmdb.ca/metabolites/HMDB12087
